Organism: Homo sapiens
Source: Enrichr library Virus-Host PPI P-HIPSTer 2020
Set type: human proteins that interact, or are predicted to interact, with a virus or viral protein
Resource: http://phipster.org/

Genes (29):
- BRCA1 (BRCA1 DNA repair associated)
- DPPA5 (developmental pluripotency associated 5)
- EGFR (epidermal growth factor receptor)
- ELAVL1 (ELAV like RNA binding protein 1)
- FN1 (fibronectin 1)
- GRB2 (growth factor receptor bound protein 2)
- HNRNPK (heterogeneous nuclear ribonucleoprotein K)
- ITGA4 (integrin subunit alpha 4)
- LILRB1 (leukocyte immunoglobulin like receptor B1)
- MSN (moesin)
- PCBP2 (poly(rC) binding protein 2)
- RAD23B (RAD23 nucleotide excision repair protein B)
- SFN (stratifin)
- SMAD3 (SMAD family member 3)
- SQSTM1 (sequestosome 1)
- SRC (SRC proto-oncogene, non-receptor tyrosine kinase)
- STAT3 (signal transducer and activator of transcription 3)
- SUMO1 (small ubiquitin like modifier 1)
- SUMO2 (small ubiquitin like modifier 2)
- TARS1 (threonyl-tRNA synthetase 1)
- UBC (ubiquitin C)
- UBD (ubiquitin like modifier D)
- VARS1 (valyl-tRNA synthetase 1)
- YWHAB (tyrosine 3-monooxygenase/tryptophan 5-monooxygenase activation protein beta)
- YWHAE (tyrosine 3-monooxygenase/tryptophan 5-monooxygenase activation protein epsilon)
- YWHAG (tyrosine 3-monooxygenase/tryptophan 5-monooxygenase activation protein gamma)
- YWHAH (tyrosine 3-monooxygenase/tryptophan 5-monooxygenase activation protein eta)
- YWHAQ (tyrosine 3-monooxygenase/tryptophan 5-monooxygenase activation protein theta)
- YWHAZ (tyrosine 3-monooxygenase/tryptophan 5-monooxygenase activation protein zeta)

Gene set: Human papillomavirus type 128 E7 (gene: E7)
